microRNA family: miR-296-5p (seed GGGCCCC)
Species: Homo sapiens
Database: TargetScanHuman 8.0
Description: Members: hsa-miR-296-5p AGGGCCCCCCCUCAAUCCUGU
Method: default predictions from seed matches in 3' UTRs; a lower score predicts stronger repression

Cumulative weighted context++ score -0.4 or lower (76):
- ISCA2 (iron-sulfur cluster assembly 2)
- SLC25A22 (solute carrier family 25 member 22)
- INPP5K (inositol polyphosphate-5-phosphatase K)
- SRF (serum response factor)
- SOX12 (SRY-box transcription factor 12)
- MACF1 (microtubule actin crosslinking factor 1)
- ZCCHC3 (zinc finger CCHC-type containing 3)
- CADM3 (cell adhesion molecule 3)
- THRA (thyroid hormone receptor alpha)
- ISY1-RAB43 (ISY1-RAB43 readthrough)
- RAB4B (RAB4B, member RAS oncogene family)
- USF1 (upstream transcription factor 1)
- LYPLA2 (lysophospholipase 2)
- TSFM (Ts translation elongation factor, mitochondrial)
- GMPR (guanosine monophosphate reductase)
- FAM222B (family with sequence similarity 222 member B)
- HM13 (histocompatibility minor 13)
- NGFR (nerve growth factor receptor)
- CACNG8 (calcium voltage-gated channel auxiliary subunit gamma 8)
- KAZALD1 (Kazal type serine peptidase inhibitor domain 1)
- JDP2 (Jun dimerization protein 2)
- NUMBL (NUMB like endocytic adaptor protein)
- ECHDC1 (ethylmalonyl-CoA decarboxylase 1)
- HIPK1 (homeodomain interacting protein kinase 1)
- SLC4A5 (solute carrier family 4 member 5)
- NUAK2 (NUAK family kinase 2)
- PHC2 (polyhomeotic homolog 2)
- HOXB6 (homeobox B6)
- BBC3 (BCL2 binding component 3)
- PCDH1 (protocadherin 1)
- LRCH4 (leucine rich repeats and calponin homology domain containing 4)
- STOML1 (stomatin like 1)
- HEYL (hes related family bHLH transcription factor with YRPW motif like)
- RNF44 (ring finger protein 44)
- RTN2 (reticulon 2)
- BMERB1 (bMERB domain containing 1)
- KMT2B (lysine methyltransferase 2B)
- RPRD2 (regulation of nuclear pre-mRNA domain containing 2)
- FAM53B (family with sequence similarity 53 member B)
- LDLRAP1 (low density lipoprotein receptor adaptor protein 1)
- DIRAS1 (DIRAS family GTPase 1)
- DYRK1B (dual specificity tyrosine phosphorylation regulated kinase 1B)
- KCTD15 (potassium channel tetramerization domain containing 15)
- RIMS4 (regulating synaptic membrane exocytosis 4)
- EPN1 (epsin 1)
- VKORC1L1 (vitamin K epoxide reductase complex subunit 1L1)
- ABCB8 (ATP binding cassette subfamily B member 8)
- ARHGAP19-SLIT1 (ARHGAP19-SLIT1 readthrough (NMD candidate))
- FBRS (fibrosin)
- GAB2 (GRB2 associated binding protein 2)
- DDR1 (discoidin domain receptor tyrosine kinase 1)
- SLC75A1 (solute carrier family 75 member 1)
- CBX6 (chromobox 6)
- TMEM115 (transmembrane protein 115)
- IPO11 (importin 11)
- PPP2R5B (protein phosphatase 2 regulatory subunit B'beta)
- HMGA1 (high mobility group AT-hook 1)
- BSN (bassoon presynaptic cytomatrix protein)
- POLL (DNA polymerase lambda)
- TFRC (transferrin receptor)
- RAB37 (RAB37, member RAS oncogene family)
- ATG2B (autophagy related 2B)
- ACTR1A (actin related protein 1A)
- SLC5A2 (solute carrier family 5 member 2)
- PLLP (plasmolipin)
- AMMECR1L (AMMECR1 like)
- RP11-422N16.3
- TMEM135 (transmembrane protein 135)
- CPLX3 (complexin 3)
- ZBTB7A (zinc finger and BTB domain containing 7A)
- TRNP1 (TMF1 regulated nuclear protein 1)
- NYNRIN (NYN domain and retroviral integrase containing)
- ADAMTS10 (ADAM metallopeptidase with thrombospondin type 1 motif 10)
- TEAD3 (TEA domain transcription factor 3)
- TGFB1 (transforming growth factor beta 1)
- SLC30A3 (solute carrier family 30 member 3)

Score from -0.4 to -0.2 (61):
WNT9B, GDI1, ATP8B2, NRG2, RNF5, PRELP, AAK1, PPFIA3, STAT3, PPM1N, FOXP4, JADE2, WASF2, ADGRL1, PRRT2, GPC2, C16orf96, TMEM158, HIPK2, CNR1, ANTKMT, TRMU, ZC3H10, TMEM229B, FKBP8,
RAB43, SCNN1G, MLLT3, SYNGAP1, DYNLL2, LUZP1, ZC3H7B, CCAR2, CAPN6, FGFR1, LARGE1, LEP, SPNS2, ONECUT2, KCNA6, ARK2C, LZIC, BAHD1, POU3F1, APOLD1, SMG7, NRG1, LRP10, CNNM4, RAD51D,
CNTFR, ATXN7L3, SLC29A4, LRFN1, KLHL30, ATP2A3, SLC25A23, TAL1, NFIC, CAD, PLEKHA2

Score weaker than -0.2, or not scored (65):
- FDX2 (ferredoxin 2)
- YIF1A (Yip1 interacting factor homolog A, membrane trafficking protein)
- WDTC1 (WD and tetratricopeptide repeats 1)
- F10 (coagulation factor X)
- UBE2J1 (ubiquitin conjugating enzyme E2 J1)
- ELMO2 (engulfment and cell motility 2)
- GADD45GIP1 (GADD45G interacting protein 1)
- XKR7 (XK related 7)
- VPS18 (VPS18 core subunit of CORVET and HOPS complexes)
- TMEM134 (transmembrane protein 134)
- DPF2 (double PHD fingers 2)
- LIMD2 (LIM domain containing 2)
- DENND2B (DENN domain containing 2B)
- RNF19B (ring finger protein 19B)
- MORN4 (MORN repeat containing 4)
- PLPPR5 (phospholipid phosphatase related 5)
- DNAJB1 (DnaJ heat shock protein family (Hsp40) member B1)
- SEC31B (SEC31 homolog B, COPII component)
- NOVA2 (NOVA alternative splicing regulator 2)
- TAOK3 (TAO kinase 3)
- MSH5 (mutS homolog 5)
- SND1 (staphylococcal nuclease and tudor domain containing 1)
- STK16 (serine/threonine kinase 16)
- EHD2 (EH domain containing 2)
- GAREM1 (GRB2 associated regulator of MAPK1 subtype 1)
- CD248 (CD248 molecule)
- SPRY3 (sprouty RTK signaling antagonist 3)
- DBN1 (drebrin 1)
- SLC6A4 (solute carrier family 6 member 4)
- TSPAN31 (tetraspanin 31)
- DLGAP3 (DLG associated protein 3)
- MOCS1 (molybdenum cofactor synthesis 1)
- ATG2A (autophagy related 2A)
- CMTM4 (CKLF like MARVEL transmembrane domain containing 4)
- PTPN5 (protein tyrosine phosphatase non-receptor type 5)
- NEUROD2 (neuronal differentiation 2)
- TTC9 (tetratricopeptide repeat domain 9)
- MAGIX (MAGI family member, X-linked)
- CNNM2 (cyclin and CBS domain divalent metal cation transport mediator 2)
- SEMA4F (ssemaphorin 4F)
- NSD1 (nuclear receptor binding SET domain protein 1)
- EMX1 (empty spiracles homeobox 1)
- MYO1A (myosin IA)
- CALCOCO1 (calcium binding and coiled-coil domain 1)
- ARAP1 (ArfGAP with RhoGAP domain, ankyrin repeat and PH domain 1)
- PIK3C2B (phosphatidylinositol-4-phosphate 3-kinase catalytic subunit type 2 beta)
- STX1B (syntaxin 1B)
- CASTOR2 (cytosolic arginine sensor for mTORC1 subunit 2)
- SRRM3 (serine/arginine repetitive matrix 3)
- RSF1 (remodeling and spacing factor 1)
- KLHL26 (kelch like family member 26)
- SETD7 (SET domain containing 7, histone lysine methyltransferase)
- ARRB1 (arrestin beta 1)
- SRCAP (Snf2 related CREBBP activator protein)
- VPS51 (VPS51 subunit of GARP complex)
- CCDC9 (coiled-coil domain containing 9)
- CTIF (cap binding complex dependent translation initiation factor)
- PRKACA (protein kinase cAMP-activated catalytic subunit alpha)
- CLIP3 (CAP-Gly domain containing linker protein 3)
- TRIM41 (tripartite motif containing 41)
- CYP46A1 (cytochrome P450 family 46 subfamily A member 1)
- GABRB1 (gamma-aminobutyric acid type A receptor subunit beta1)
- ZBTB7B (zinc finger and BTB domain containing 7B)
- IGLON5 (IgLON family member 5)
- SLC16A13 (solute carrier family 16 member 13)
